Gene set: positive regulation of Wnt signaling pathway (GO:0030177)
Species: Danio rerio
Database: FishEnrichr library GO Biological Process GeneRIF Predicted zscore
Set type: genes predicted for the term from their co-expression with genes already linked to it

Genes (82):
- ephb4a (eph receptor B4a)
- lama1 (laminin subunit alpha 1)
- efnb2b (ephrin B2b)
- pes1 (pescadillo ribosomal biogenesis factor 1)
- smarcc1a (SWI/SNF related BAF chromatin remodeling complex subunit C1a)
- cdh2 (cadherin 2, type 1, N-cadherin (neuronal))
- boc (BOC cell adhesion associated, oncogene regulated)
- jam3b (junctional adhesion molecule 3b)
- isl2a (ISL LIM homeobox 2a)
- tbx2b (T-box transcription factor 2b)
- dld (deltaD)
- ism1 (isthmin 1)
- smarca4a (SWI/SNF related BAF chromatin remodeling complex subunit ATPase 4a)
- col18a1a (collagen type XVIII alpha 1 chain a)
- sox9a (SRY-box transcription factor 9a)
- hmcn2 (hemicentin 2)
- col2a1b (collagen, type II, alpha 1b)
- fgf3 (fibroblast growth factor 3)
- myh10 (myosin, heavy chain 10, non-muscle)
- ybx1 (Y box binding protein 1)
- gli2a (GLI family zinc finger 2a)
- gli2b (GLI family zinc finger 2b)
- selenon (selenoprotein N)
- prickle1b (prickle homolog 1b)
- col4a6 (collagen, type IV, alpha 6)
- tfap2a (transcription factor AP-2 alpha)
- cemip2 (cell migration inducing hyaluronidase 2)
- pcdh18b (protocadherin 18b)
- vangl2 (VANGL planar cell polarity protein 2)
- ephb4b (eph receptor B4b)
- slc16a1b (solute carrier family 16 member 1b)
- ackr3b (atypical chemokine receptor 3b)
- prpf8 (pre-mRNA processing factor 8)
- gpc4 (glypican 4)
- akt2 (AKT serine/threonine kinase 2)
- ajuba (ajuba LIM protein)
- wnt5b (wingless-type MMTV integration site family, member 5b)
- col4a5 (collagen type IV alpha 5 chain)
- arf1 (ARF GTPase 1)
- pkd2 (polycystic kidney disease 2)
- plod1a (procollagen-lysine, 2-oxoglutarate 5-dioxygenase 1a)
- rarab (retinoic acid receptor, alpha b)
- sox5 (SRY-box transcription factor 5)
- dlc (deltaC)
- fgfr2 (fibroblast growth factor receptor 2)
- six3b (SIX homeobox 3b)
- notch3 (notch receptor 3)
- smo (smoothened, frizzled class receptor)
- krt8 (keratin 8)
- tp53bp2a (tumor protein p53 binding protein, 2a)
- dusp6 (dual specificity phosphatase 6)
- col1a1a (collagen, type I, alpha 1a)
- fzd7a (frizzled class receptor 7a)
- sae1 (SUMO1 activating enzyme subunit 1)
- rad21a (RAD21 cohesin complex component a)
- fgfr1a (fibroblast growth factor receptor 1a)
- ewsr1a (EWS RNA binding protein 1a)
- pdgfra (platelet-derived growth factor receptor, alpha polypeptide)
- panx1a (pannexin 1a)
- sulf1 (sulfatase 1)
- alcamb (activated leukocyte cell adhesion molecule b)
- gspt1l (G1 to S phase transition 1, like)
- cdon (cell adhesion associated, oncogene regulated)
- rab11a (RAB11a, member RAS oncogene family)
- vclb (vinculin b)
- net1 (neuroepithelial cell transforming 1)
- fbn3 (fibrillin 3)
- igf2bp1 (insulin like growth factor 2 mRNA binding protein 1)
- wls (Wnt ligand secretion mediator)
- frem1b (Fras1 related extracellular matrix 1b)
- pard6gb (par-6 family cell polarity regulator gamma b)
- lamb1a (laminin subunit beta 1a)
- ctnna1 (catenin alpha 1)
- ror2 (receptor tyrosine kinase-like orphan receptor 2)
- inppl1a (inositol polyphosphate phosphatase like 1a)
- dlx3b (distal-less homeobox 3b)
- foxc1a (forkhead box C1a)
- erbb2 (erb-b2 receptor tyrosine kinase 2)
- cad (carbamoyl-phosphate synthetase 2, aspartate transcarbamylase, and dihydroorotase)
- itga8 (integrin subunit alpha 8)
- yap1 (Yes1 associated transcriptional regulator)
- nog1 (noggin 1)
